phospholipid metabolic process
Xenopus tropicalis, Gene Ontology annotations

The chemical reactions and pathways involving phospholipids, any lipid containing phosphoric acid as a mono- or diester.

Identifier: GO:0006644
Synonyms: phospholipid metabolism
Parent terms: is a lipid metabolic process; is a organophosphate metabolic process
Child terms with annotated genes: glycerophospholipid metabolic process (198); sphinganine-1-phosphate metabolic process (1); sphingomyelin metabolic process (8); phospholipid biosynthetic process (128); phospholipid catabolic process (21); farnesyl diphosphate metabolic process (2); isopentenyl diphosphate metabolic process (4); dimethylallyl diphosphate metabolic process (2)
Aspect: biological process
Evidence codes: IBA biological aspect of ancestor; IEA electronic annotation

Genes annotated directly: acts upstream of or within, IEA (16):
pla2g1b, lpcat1, LOC116407767, pla2g12b, pla2g1bl, plpp1, lpcat2, LOC116407702, pla2g2d, oc90, pla2g2e, pla2g3, pla2g12a, proca1, lpcat4, tafazzin

Genes annotated directly: acts upstream of or within, IEA | involved in, IBA (10):
XB5961369, plpp5, plpp4, plppr4, plppr5, plpp2, plppr2, plppr3, plppr1, plpp3

Genes annotated directly: involved in, IBA (5):
- cln8 (CLN8, transmembrane ER and ERGIC protein)
- gde1 (glycerophosphodiester phosphodiesterase 1)
- LOC100492667 (phospholipase B1, membrane-associated)
- plb1 (phospholipase B1)
- slc38a9 (solute carrier family 38 member 9)

Further genes annotated to more specific terms (216):
plcb2, pten, pigs, dgkh, abhd3, pip5k1b, dgkk, mtmr6, pigf, LOC101735025, lpgat1, pigm, pgs1, dgkz, abhd4, pip5kl1, pip5k1c, pisd, vac14, abhd12b, pcyt2, smpd4, plaat4, inpp5j, isyna1,
lclat1, mrpl47, pi4k2a, inpp5e, sphk2, itpka, dpm2, impa2, pisdl, sec16a, inpp5f, pcyt1b, LOC100496658, pla2g4d, inpp5b, uvrag, smpd5l, pla2g6, dgke, LOC101733311, inpp5a, gpat2, pi4kb, selenoi2, cecr5,
fig4, pigx, mtmr4, pigo, fitm1, itpkb, lipi, mtm1, LOC116406863, pigb, dgkd, tamm41, plch1, abhd12, pip5k1a, plcb1, abhd8, mboat2, plcb3, LOC101731958, pigv, slc30a5, hycc2, pigu, dhdds,
mvd, LOC100488276, lpcat3, synj1, tmem269, pik3c2g, pik3c3, ocrl, dpm1, XB5960519, cetp, tmem150a, pemt, LOC101734627, ptdss1, LOC101734556, smpdl3a, pikfyve, gnpat, smpd1, ttc7a, plaat3, plcl2, ttc7b, pip4p1,
plce1, dgki, pik3ca, sacm1l, ptdss2, srd5a3, plcb4, LOC100145789, gdpd3, fitm2, angptl3, plaat1, pmt, pigw, pgap2, LOC100216114, idi1, hdhd5, sgms1, pld2, fdft1, napepld, LOC100495765, abhd5, dgka,
pik3cg, pign, agpat1, inpp5k, enpp2, pgap3, synj2, bpnt1, pip4k2c, pik3cb, inpp5a.2, sgms2, cds2, pigc, selenoi, pla2g4f, chpt1, pik3c2b, ip6k1, ip6k2, inpp1, pgap1, gpcpd1, pld1, pigy,
plcg1, pnpla7, agpat2, pip4p2, acp6, pla2g15, cdipt, pcyt1a, agpat5, pigh, LOC100491113, arv1, bpnt2, pip4k2b, pip4k2a, pigq, mtmr1, chkb, etnk1, piga, LOC116409534, mvk, impa1, fdps, mtmr7,
nus1, dolk, LOC116406655, pigp, gpam, pgp, abhd16a, mtmr3, LOC101732347, mtmr9, pla2g10, pmvk, chka, mtmr2, pgap4, pigg, crls1, inpp5d, inppl1a, jmjd7-pla2g4b, plcl1, pigl, plch2, pla2g4a, smpdl3b,
dgkb, pigk, pi4k2b, itpkc, mboat7, gdpd1, smpd3, inppl1b, cds1, pi4ka, pik3c2a, plcg2, hycc1, mppe1, cept1, pigz
